Organism: Homo sapiens
Source: TransmiR v3, ChIP-seq

Level 1: binding at a predicted promoter (9):
hsa-mir-3648-1 hsa-mir-1284 hsa-mir-6724-3 hsa-mir-10401 hsa-mir-12136 hsa-mir-8082 hsa-mir-6724-1 hsa-mir-1243 hsa-mir-4485

Transcription factor: SOX8 (SRY-box transcription factor 8)
